Organism: Mus musculus
Source: TransmiR v3, ChIP-seq

Level 1: binding at a predicted promoter (1):
- mmu-mir-101c

Level 2: binding at a promoter supported by high-throughput data (5):
- mmu-mir-186
- mmu-mir-1960
- mmu-mir-6975
- mmu-mir-7013
- mmu-mir-8094

Transcription factor: Mei4 (meiotic double-stranded break formation protein 4)
